# inositol bisphosphate phosphatase activity

Organism: Danio rerio
Source: Gene Ontology annotations
Aspect: molecular function
Evidence codes: IBA biological aspect of ancestor

Catalysis of the reaction: myo-inositol bisphosphate + H2O = myo-inositol phosphate + phosphate.

Genes annotated directly (2):
- inpp5ka (inositol polyphosphate-5-phosphatase Ka): enables, IBA
- inpp5kb (inositol polyphosphate-5-phosphatase Kb): enables, IBA

Further genes annotated to more specific terms (2):
- bpnt1 (bisphosphate nucleotidase 1)
- inpp1 (inositol polyphosphate-1-phosphatase)

Identifier: GO:0016312
Parent terms: is a inositol phosphate phosphatase activity
Child terms with annotated genes: inositol-1,4-bisphosphate 1-phosphatase activity (2)
